# actin filament bundle

Organism: Dictyostelium discoideum
Source: Gene Ontology annotations
Aspect: cellular component
Evidence codes: IBA biological aspect of ancestor

An assembly of actin filaments that are on the same axis but may be oriented with the same or opposite polarities and may be packed with different levels of tightness.

Genes annotated directly: is active in, IBA (5):
- DDB_G0275731 (Ras GTPase activation domain-containing protein)
- enlA (actin binding protein)
- fimA (actin binding protein)
- fimD (actin binding protein)
- frpA (actin binding protein)

Further genes annotated to more specific terms (3):
- DDB_G0290921 (hypothetical protein)
- dynD (dynactin 62 kDa subunit)
- sahA (AdoHyc hydrolase)

Identifier: GO:0032432
Parent terms: is a cellular anatomical structure; part of actin cytoskeleton
Child terms with annotated genes: actin rod (1); contractile actin filament bundle (2)
